Gene list: COR-L95
Species: Homo sapiens
Database: Harmonizome dataset Sanger Dependency Map Cancer Cell Line Proteomics
Description: cell line derived from Small Cell Lung Carcinoma Tumour (Cell Model Passports, SIDM00521)
Link: https://cellmodelpassports.sanger.ac.uk/passports/SIDM00521
Set type: cell line
Association: gene-cell line associations by differential expression of genes across cell lines
Measurement: protein expression by mass spectrometry

Higher abundance (96):
NIPBL, LRBA, CENPC, NAAA, PDS5B, MESTP4, TMX4, ENOPH1, SH3GLB2, EPB41, ANTXR1, NRF1, HP1BP3, INPPL1, RING1, FRG1, ATP6V1E1, ATP6V1H, MBD1, OR4K3, CAVIN2, ATP6V1B2, ZNF24, CTBP1, ATP6V1D,
GCA, CHLSN, YLPM1, SMAD4, WDFY1, USP21, HPSE, KIF13B, MBTD1, IRF2BPL, NCAM1, SYNPO2, CNPY3, DLGAP4, MEAF6, TUBB2A, CORO7, GDI1, SMC3, SMARCC2, PPM1A, ACAP2, RNF25, SFXN2, TMPO,
AKR7A2, AAMDC, CENPB, SMC1A, NUDT14, PIN1, ASH2L, BUD31, DPYSL3, RPRD1A, NKIRAS2, ZNF516, NPR2, ADGB, EIF4A2, MDP1, TCEAL4, CDYL, RAD21, NCAPH2, ROCK1, MED4, IDH2, SAMD1, PHF2,
ACYP1, APOB, GLS2, RBM6, SPOCK1, NFYC, SMARCE1, MAPRE2, MIF, HOXB5, PPP3CA, ARL15, CYFIP1, ZFP91, GRP, FAM186A, DUSP23, XRCC1, ABAT, MAPRE3, HSP90AB3P

Lower abundance (98):
DDX21 RPS27A RPF2 ESRRA LPCAT4 FLNA C1QBP WDR43 GLMP MRPS25 MRPL52 NOLC1 TTC17 AKAP12 MUL1 TBCE NSUN5 DDX60 MRPS9 SRSF12 HAUS3 ANKRD44 DESI1 SDHAF2 FAM107B
PABPC3 IFT46 BGN ACTA1 MSN GATM SPRYD4 RRP1B PCID2 JADE3 CDH26 TP53I3 BAG3 CTBS RPL27 NDUFAF2 COX7A2L WDR75 BMS1 RSL1D1 TST ASTN1 RPL37A RCL1 RHOC
VAMP8 HLA-H SDC1 IMP4 IMP3 FAM111B ACE HNF1B RPL10A HECTD3 ARL8A FSCN1 NCOR2 SETD1A SH3BP1 UBA5 SEMA7A VAMP3 SCO1 WDR36 GGACT WDR46 IL16 GFER TUFM
RPL36 DDX52 BAG2 YBX3 CYP11A1 MIS18A THOC5 POFUT2 HEATR1 DBN1 HPGD BRMS1 PDCD11 NMD3 GDAP2 SHC1 PXN NLE1 BCAR1 MPST MBOAT7 DOCK2 ARMCX2
